AGFG2 (Homo sapiens): relations recorded in curated interaction databases

AGFG2 interacts with AGFG1 (IntAct/BioGRID) [PMID 28514442, 33961781]; AP2B1 (BioGRID) [PMID 34079125]; APP (BioGRID) [PMID 21832049]; ATG9A (BioGRID) [PMID 34369648]; EPS15 (BIND/BioGRID/HPRD) [PMID 9303539, 10613896]; EPS15L1 (HPRD) [PMID 9303539]; HNRNPH1 (BioGRID) [PMID 26760575]; ITSN1 (BioGRID) [PMID 22558309]; NUP35 (BioGRID) [PMID 32344865]; PLEKHA4 (BioGRID) [PMID 31091453]; STARD7 (IntAct/BioGRID) [PMID 28514442, 33961781]; TLE3 (BioGRID) [PMID 37689310]; TRIM25 (BioGRID) [PMID 29117863]; TRIM68 (IntAct/BioGRID) [PMID 28514442, 33961781]; UBQLN2 (BioGRID) [PMID 33277362]; XPO1 (BioGRID) [PMID 26673895]; ZRANB1 (BioGRID) [PMID 35944360].